NCI-H211
Homo sapiens, Harmonizome dataset COSMIC Cell Line Gene CNV Profiles

Human small cell lung cancer cell line. (BRENDA Tissue and Enzyme Source Ontology, BTO_0004427)

Set type: cell line
Association: gene-cell line associations by copy number variation of gene across cell lines
Measurement: copy number variation by microarray

High copy number (69):
MIR30B, MIR30D, ZFAT-AS1, LOC286094, KHDRBS3, ST3GAL1, ZFAT, LINC00536, HHLA1, EFR3A, OC90, ASAP1-IT1, MIR5194, CYRIB, ASAP1, ADCY8, GSDMC, DERL1, SACK1A, ZHX2, SACK1A-AS1, C8orf76, MIR4663, RNF139, KLHL38,
ZHX1, FBXO32, NTAQ1, TYW2, ATAD2, ANXA13, TATDN1, MTSS1, TMEM65, NDUFB9, FER1L6-AS1, FAM91A1, ZNF572, WASHC5, SQLE, FER1L6, NSMCE2, TRIB1, CCDC26, LINC00861, SNORA25, LRATD2, PCAT1, MIR1206, MIR1205,
MIR1208, MIR1207, LINC02912, CCAT1, NDRG1, POU5F1B, SLA, CCN4, MIR2053, HPYR1, DNAAF11, CSMD3, PHF20L1, TMEM71, TRPS1, KCNQ3, TG, MIR1204, PVT1

Low copy number (14):
AFF4, PAGE2B, PAGE2, MIR1233-2, GOLGA8B, ADCY2, LOC442132, DTX2P1-UPK3BP1-PMS2P11, NFE2L2, APBB2, NRK, TEX13A, IL1RAPL2, PDE4D
